Gene list: ulcerative colitis
Species: Homo sapiens
Database: Harmonizome dataset GWASdb SNP-Phenotype Associations
Description: A colitis that is predominantly confined to the mucosa located_in colon and includes characteristic ulcers, or open sores. (Human Disease Ontology, DOID_8577)
Link: http://jjwanglab.org/gwasdb/gwasdb2/gwasdb2/go_trait/HP:0100279
Set type: phenotype
Association: gene-phenotype associations by manual GWAS curation
Measurement: genetic association by data aggregation from genome-wide association and other genetic association studies

Genes (53):
- IL33R (interleukin 33 receptor)
- CCHCR1 (coiled-coil alpha-helical rod protein 1)
- IL18RAP (interleukin 18 receptor accessory protein)
- IL18R1 (interleukin 18 receptor 1)
- SLC9A4 (solute carrier family 9 member A4)
- IL23R (interleukin 23 receptor)
- SLC9A2 (solute carrier family 9 member A2)
- OTUD3 (OTU deubiquitinase 3)
- FCGR2A (Fc gamma receptor IIa)
- IL1R1 (interleukin 1 receptor type 1)
- CARD9 (caspase recruitment domain family member 9)
- IL36R (interleukin 36 receptor)
- NR5A2 (nuclear receptor subfamily 5 group A member 2)
- APEH (acylaminoacyl-peptide hydrolase)
- GNA12 (G protein subunit alpha 12)
- PUS10 (pseudouridine synthase 10)
- INAVA (innate immunity activator)
- IL10 (interleukin 10)
- TTL (tubulin tyrosine ligase)
- NFKB1 (nuclear factor kappa B subunit 1)
- DAP (death associated protein)
- TNFSF15 (TNF superfamily member 15)
- LSP1 (lymphocyte specific protein 1)
- RTEL1 (regulator of telomere elongation helicase 1)
- CCNY (cyclin Y)
- PTGIR (prostaglandin I2 receptor)
- GPR35 (G protein-coupled receptor 35)
- MST1 (macrophage stimulating 1)
- PARK7 (Parkinsonism associated deglycase)
- BSN (bassoon presynaptic cytomatrix protein)
- NKX2-3 (NK2 homeobox 3)
- SFMBT1 (Scm like with four mbt domains 1)
- MAML2 (mastermind like transcriptional coactivator 2)
- GSDMB (gasdermin B)
- TCF4 (transcription factor 4)
- ZFP90 (ZFP90 zinc finger protein)
- PLCL1 (phospholipase C like 1 (inactive))
- IL17REL (interleukin 17 receptor E like)
- IL7R (interleukin 7 receptor)
- DENND1B (DENN domain containing 1B)
- IL26 (interleukin 26)
- ADAD1 (adenosine deaminase domain containing 1)
- UBE2L3 (ubiquitin conjugating enzyme E2 L3)
- HDAC9 (histone deacetylase 9)
- CIITA (class II major histocompatibility complex transactivator)
- BTNL2 (butyrophilin like 2)
- SATB2 (SATB homeobox 2)
- LAMB1 (laminin subunit beta 1)
- CACNA2D1 (calcium voltage-gated channel auxiliary subunit alpha2delta 1)
- FOS (Fos proto-oncogene, AP-1 transcription factor subunit)
- PLCG2 (phospholipase C gamma 2)
- DSCAM (DS cell adhesion molecule)
- ESRRG (estrogen related receptor gamma)
